# regulation of interleukin-1 beta secretion

Organism: Homo sapiens
Source: Harmonizome dataset GO Biological Process Annotations 2015
Set type: biological process

Any process that modulates the frequency, rate or extent of the regulated release of interleukin-1 beta from a cell. (Gene Ontology, GO_0050706)

Genes (22):
- AIM2 (absent in melanoma 2)
- APOA1 (apolipoprotein A1)
- CARD8 (caspase recruitment domain family member 8)
- CASP1 (caspase 1)
- CASP5 (caspase 5)
- CCL19 (C-C motif chemokine ligand 19)
- CCL3 (C-C motif chemokine ligand 3)
- CCR7 (C-C motif chemokine receptor 7)
- FOXP1 (forkhead box P1)
- IFNAR1 (interferon alpha and beta receptor subunit 1)
- IFNG (interferon gamma)
- NLRP1 (NLR family pyrin domain containing 1)
- NLRP12 (NLR family pyrin domain containing 12)
- NLRP2 (NLR family pyrin domain containing 2)
- NLRP3 (NLR family pyrin domain containing 3)
- NOD2 (nucleotide binding oligomerization domain containing 2)
- P2RX7 (purinergic receptor P2X 7)
- PANX1 (pannexin 1)
- PYCARD (PYD and CARD domain containing)
- PYDC1 (pyrin domain containing 1)
- TRIM16 (tripartite motif containing 16)
- WNT5A (Wnt family member 5A)

Link: http://amigo.geneontology.org/amigo/term/GO:0050706
